Organism: Candida dubliniensis CD36
Source: Gene Ontology annotations
Aspect: molecular function
Evidence codes: IEA electronic annotation

Genes annotated directly: enables, IEA (14):
AMO1, AMO2, CCS1, CD36_60380, CD36_60390, CD36_60400, CD36_60410, CUP2, FET33, MAC1, SOD1, SOD4, SOD5, SOD6

GO term: copper ion binding
Binding to a copper (Cu) ion.
Identifier: GO:0005507
Synonyms: copper binding
Parent terms: is a transition metal ion binding
